Breast
Homo sapiens, Enrichr library PhenGenI Association 2021

Set type: genes mapped to variants associated with a trait
Resource: https://www.ncbi.nlm.nih.gov/gap/phegeni

Genes (62):
DOCK4, SERPINA1, TBX15, RBPMS-AS1, RALB, MIR1302-7, MRTFA, LOC101927764, ZNF365, HNRNPA1P38, ELMO1, LINC00290, VPS13C, CCDC91, CCND1, DCLK1, MESTP4, INHBB, AREG, RNU7-88P, RBMS3-AS3, LINC00309, LOC101929165, ALKAL2, USP44,
KAT6B, SERPINA2, LOC101929710, RPSAP18, GPC6, CCDC170, PEX14, CADPS, FTO, GLI2, PZP2P, BTC, CDON, MARK1, RNA5SP173, HSCB, LMOD1, TMEM18, PTHLH, FHIT, PEX19, GCKR, FAIM2, SNX17, LINC01101,
PGAM1P5, ESR1, RBPMS, GPC5-AS1, RPP40P2, MIR4433B, IFITM9P, CCDC117, SPAG17, SERPINA6, RNA5SP56, OSBPL6
